Organism: Homo sapiens
Source: ChEA3 tissue library, muscle
Content: genes co-expressed with the factor in samples of this tissue

Co-expressed genes (300):
ZFP3, ZNF41, ANKRD40, EYA4, THRB, C1orf21, EPM2A, SOS2, CIPC, MYBPC1, ZNF25, CLCN4, ATP1A2, CEP68, MYPN, SGCG, SFMBT1, FOXN3, ZBTB44, RNF144B, ZNF181, MTMR10, FSD2, KAT2B, TBX15,
ASB8, PPM1A, SIX4, TXLNB, KBTBD12, LMOD3, PLA2G4C, FBXO34, MYOT, LRRC2, ZFYVE9, BCL2L13, CPEB3, PDE4DIP, MYOM2, KIAA0408, GHR, NUDT3, KPNA4, PCBD2, CASQ1, USP13, KIF1B, USP25, DEPTOR,
TRDN, SVIL, LMOD2, PPP3CC, CACNA1S, FAM185A, SLC49A4, CASTOR3P, PRKCQ, PTPN3, FEM1A, USP38, PALMD, ASB11, DHRS7, FHL1, HOMER2, HJV, BCL2, CACNA2D3, SAR1B, DAPK2, FBXO40, TAPT1, SMARCA2,
NEU3, COQ7, ZYG11B, PYGM, DIS3L, PPP2R3A, KLHDC1, TMCC1, PKIA, PFKM, NXPE3, SESN1, CLIP1, SATB1, SRL, AC013461.1, ETFBKMT, PHKA1, ASB14, ALDH1L1, MIA2, BOLL, ANKRD39, MYOZ1, EZH1,
RBFOX1, UBE2D4, TRIM72, AKTIP, PDLIM3, DTNA, RPP14, DCAF6, ART3, SLC9A2, DDX59, CNOT4, TTLL11, KIF16B, ADCY2, LRRC39, RPL3L, PRKN, KLHL31, UTP11, COQ8A, PPP1R3A, RORC, OSBPL1A, KCNJ11,
PPARA, CUL4A, CLIC5, TXNL1, GTF2IRD2B, VSIG10, CCDC43, RRAGD, MYF6, MSS51, NRAP, COBL, MID2, WI2-1896O14.1, LIMCH1, NR3C2, SLC47A1, SLCO5A1, ZBTB18, RPUSD4, ANO5, STAT5B, ADSL, EXOC6, EGLN1,
PGM1, NDUFS1, GPD1L, GPHN, NAA30, ASB4, BKGD, CNBP, VWA8, FHIP1A, RPS6KA3, FBXO31, ANKRD23, WWP1, WHAMM, AMPD1, CAB39, CAMK2A, KLHL8, FXR1, CUL5, CD38, LRRC30, TMLHE, ESR1,
RAF1, MAF, EEPD1, APOBEC2, NDRG2, PARVB, UBR3, NRDC, RNF146, PADI2, P2RY2, SYNJ2BP, TMEM170B, TADA2B, UBE2G1, ETFDH, NT5C1A, ZNF366, FAF1, ENSA, MBP, F8, NR1D2, KLHL41, PHF20,
MYL1, DDIT4L, SLC7A2, RP11-766F14.2, SETD3, MBNL1, KANSL3, PDE7A, ECPAS, MTUS1, PFKFB1, USP24, ACAT1, CEP85, GIN1, PCMTD1, PPP1R3C, CAMK2G, RP11-345K20.2, MTMR3, FBXL17, KPNA3, GIMAP8, HLF, STIM1,
APPL1, FGGY, KIF1C, PYGO1, FBXO32, COX10, CMYA5, JPH1, ANK1, SIRT5, GID4, KLHL27, FBXO3, C22orf39, TSPAN7, YY1AP1, ACYP2, AR, LONRF2, DPP8, EEF2K, LYRM7, USO1, BICRAL, SLC16A10,
TCAIM, C2orf68, MKNK2, SRRD, DCUN1D2, CADM2, FYCO1, OSBPL11, PHKG1, AKAP19, PATJ, PLCL1, MAPT, CFL2, EIF4E3, VEZF1, CAND2, CRBN, PLCL2, KCNS3, SLC2A5, TMEM38A, HSDL2, EGF, YIPF7,
GIMAP5, RNF157, ENO3, C10orf71, RCOR3, MAP2K6, TMOD4, ARHGEF6, AKAP1, ATP2A1, ADHFE1, PPP6C, FAN1, GIMAP6, FAM47E-STBD1, PRKAR2A, PRKAA2, CLIP4, PHKB, SCN4A, ACSS1, GKAP1, POLR3E, RYR1, BIN1

Transcription factor: ZNF438 (zinc finger protein 438)
